Set: Pigment Dispersion Syndrome (Disorder)
Species: Homo sapiens
Database: Harmonizome dataset DisGeNET Gene-Disease Associations
Link: https://www.disgenet.org/browser/0/1/0/C1271398
Set type: disease
Association: gene-disease associations curated from genetic association studies
Measurement: genetic association by data aggregation from genome-wide association and other genetic association studies

Genes (16):
- BCHE (butyrylcholinesterase)
- TGFB1 (transforming growth factor beta 1)
- TYRP1 (tyrosinase related protein 1)
- SLC26A4 (solute carrier family 26 member 4)
- ALDH7A1 (aldehyde dehydrogenase 7 family member A1)
- PMEL (premelanosome protein)
- CD38 (CD38 molecule)
- SLC13A2 (solute carrier family 13 member 2)
- SLC13A5 (solute carrier family 13 member 5)
- ABO (ABO, alpha 1-3-N-acetylgalactosaminyltransferase and alpha 1-3-galactosyltransferase)
- LOXL1 (lysyl oxidase like 1)
- COL18A1 (collagen type XVIII alpha 1 chain)
- PPP1R2C (PPP1R2 family member C)
- PLXNA2 (plexin A2)
- PTGDS (prostaglandin D2 synthase)
- GPNMB (glycoprotein nmb)
